# abnormal vacuole fission

Organism: Schizosaccharomyces pombe
Source: PomBase single-locus phenotype annotations

A cellular process phenotype observed in the vegetative growth phase of the life cycle in which vacuole fission, i.e. the division of one vacuole into two or more separate vacuoles, is abnormal.

Genes whose perturbation gives this phenotype (1):
- vps1 (dynamin family protein Vps1): vps1delta (deletion, microscopy) PMID:19643199

Identifier: FYPO:0007576
Synonyms: abnormal vacuole division; abnormal vacuole fission during vegetative growth
Parent terms: is a abnormal vacuole organization during vegetative growth
